Disease: primary hyperparathyroidism
Species: Caenorhabditis elegans
Database: Alliance of Genome Resources disease annotations
Description: A hyperparathyroidism that is characterized by overproduction of parathyroid hormone and elevated levels of calcium in the blood.
Identifier: DOID:11202
Synonyms: familial primary hyperparathyroidism
Parent terms: is a hyperparathyroidism
Evidence codes: IEA electronic annotation

Associated genes (3):
- daf-12 (Nuclear hormone receptor HR3;Nuclear hormone receptor family member daf-12): implicated via orthology, IEA based on VDR (Hsa)
- cyd-1 (G1/S-specific cyclin-D): implicated via orthology, IEA based on CCND1 (Hsa)
- nhr-48 (Nuclear hormone receptor family member nhr-48;Nuclear receptor domain-containing protein): implicated via orthology, IEA based on VDR (Hsa)
